Organism: Homo sapiens
Source: miEAA, NPInter mature

microRNAs (1):
hsa-miR-1306-3p

microRNA set: CTD-2083E4.7
